Ataxia, Appendicular
Homo sapiens, DisGeNET, curated associations

UMLS: C0750937
Class: Finding

Associated genes (16):
- ABCB7 (ATP binding cassette subfamily B member 7): score 0.30; CTD; 1 papers
- ARCN1 (archain 1 coat protein complex I subunit delta): score 0.30; CTD; 1 papers
- ATP7A (ATPase copper transporting alpha): score 0.30; CTD; 1 papers
- CACNA1A (calcium voltage-gated channel subunit alpha1 A): score 0.30; CTD; 1 papers
- CACNB4 (calcium voltage-gated channel auxiliary subunit beta 4): score 0.30; CTD; 1 papers
- CP (ceruloplasmin): score 0.30; CTD; 1 papers
- EGR3 (early growth response 3): score 0.30; CTD; 1 papers
- GABRA1 (gamma-aminobutyric acid type A receptor subunit alpha1): score 0.30; CTD; 1 papers
- GABRA4 (gamma-aminobutyric acid type A receptor subunit alpha4): score 0.30; CTD; 1 papers
- NPC1 (NPC intracellular cholesterol transporter 1): score 0.30; CTD; 1 papers
- SCN8A (sodium voltage-gated channel alpha subunit 8): score 0.30; CTD; 1 papers
- SLC2A1 (solute carrier family 2 member 1): score 0.30; CTD; 1 papers
- SOX2 (SRY-box transcription factor 2): score 0.30; CTD; 1 papers
- CACNA2D2 (calcium voltage-gated channel auxiliary subunit alpha2delta 2): score 0.30; CTD; 1 papers
- UROC1 (urocanate hydratase 1): score 0.30; CTD; 1 papers
- HCN1 (hyperpolarization activated cyclic nucleotide gated potassium channel 1): score 0.30; CTD; 1 papers
